# chenodeoxycholic acid binding

Organism: Sus scrofa
Source: Gene Ontology annotations
Aspect: molecular function
Evidence codes: IEA electronic annotation

Binding to chenodeoxycholic acid.

Genes annotated directly (1):
- NR1H4 (nuclear receptor subfamily 1 group H member 4): enables, IEA

Identifier: GO:1902122
Synonyms: CDCA binding
Parent terms: is a steroid binding; is a bile acid binding
